# Buruli ulcer disease

Organism: Mus musculus
Source: Alliance of Genome Resources disease annotations
Evidence codes: IEA electronic annotation

A primary bacterial infectious disease that results in infection located in skin or located in subcutaneous tissue, has material basis in Mycobacterium ulcerans, which could be transmitted by insects. The bacterium produces a toxin, named mycolactone, which causes subcutaneous fat necrosis and inhibits an immune response. The infection has symptom nodule, which is a painless, mobile swelling in the skin.

Associated genes (1):
- Slc11a1 (solute carrier family 11 (proton-coupled divalent metal ion transporters), member 1): implicated via orthology, IEA based on SLC11A1 (Hsa)

Identifier: DOID:0050456
Synonyms: Bairnsdale ulcer; Buruli ulcer; Buruli ulcer diseases; BURULI ULCER, SUSCEPTIBILITY TO; Daintree ulcer; Mossman ulcer
Parent terms: is a primary bacterial infectious disease; is a chronic ulcer of skin; is a Nontuberculous Mycobacterium Infections
